LINC02489
Homo sapiens, Enrichr library lncHUB lncRNA Co-Expression

Set type: genes whose expression correlates most with the named gene across public RNA-seq samples
Resource: https://amp.pharm.mssm.edu/lnchub/

Genes (100):
ABCC4, ADRB1, ANO7, ARFGAP3, ARFIP2, ARHGEF38, BHLHA15, C1orf116, C1QTNF9B, C9orf152, CAMKK2, CANT1, CCDC125, CHRNA2, COQ6, CPNE4, CRACR2B, CREB3L1, CREB3L4, DHRS7, DOP1B, ENTPD5, ERGIC1, FAAH, FAM174B,
FAM3B, FBXL8, FBXO25, FOXA1, GALNT7, GLB1L2, GMPPB, GOLM1, H2AJ, HID1, HOXB13, ICA1, KIAA0319L, KLK3, KLK4, LRRC26, MESP1, MIA3, MLPH, MTARC1, NAAA, NANS, NEDD4L, NKX3-1, NLRP8,
NUDT8, NWD1, OAZ3, OR51E2, PABPC1L2B, PDLIM5, PGM3, PLPP6, PNPLA7, PPP3CA, PRAC1, PRAC2, PYCR1, RAB3D, RABEP2, RDH11, RWDD2A, SEC11C, SERP1, SERPINB6, SGSM3, SH3RF1, SLC39A7, SLC44A4, SLC45A3,
SMCO4, SMIM31, SPDEF, STEAP1, STEAP2, STEAP4, STX19, STYK1, SYNGR2, TMED3, TMEM125, TMEM210, TMPRSS2, TRIM36, TRIM68, TRPM4, TRPM8, TRPV6, TSPAN1, TXNDC11, UNC13B, VIPR1, YIPF1, ZNF350, ZNF613
